# Slc31 family of copper transporters (SLC31)

Organism: Drosophila melanogaster
Source: FlyBase gene groups

Members (3):
- Ctr1A (Copper transporter 1A)
- Ctr1B (Copper transporter 1B)
- Ctr1C (Copper transporter 1C)

Identifier: FBgg0000696
Parent terms: subgroup of Transmembrane carrier proteins (SLC)
